# unsaturated fatty acid biosynthetic process

Organism: Schizosaccharomyces pombe
Source: Gene Ontology annotations
Aspect: biological process
Evidence codes: IBA biological aspect of ancestor; IEA electronic annotation

The chemical reactions and pathways resulting in the formation of an unsaturated fatty acid, any fatty acid containing one or more double bonds between carbon atoms.

Genes annotated directly (1):
- ole1 (acyl-coA desaturase): involved in, IEA; IBA

Identifier: GO:0006636
Synonyms: unsaturated fatty acid anabolism; unsaturated fatty acid biosynthesis; unsaturated fatty acid formation; unsaturated fatty acid synthesis
Parent terms: is a fatty acid biosynthetic process; is a unsaturated fatty acid metabolic process
